Organism: Homo sapiens
Source: Gene Ontology annotations
Aspect: biological process
Evidence codes: IBA biological aspect of ancestor; IEA electronic annotation; ISS sequence or structural similarity; NAS non-traceable author statement

Genes annotated directly (14):
- ADORA2A (adenosine A2a receptor): involved in, IEA
- CCR2 (C-C motif chemokine receptor 2): involved in, ISS; IEA
- GRIN1 (glutamate ionotropic receptor NMDA type subunit 1): involved in, NAS PMID:15003177; NAS PMID:36309015; ISS
- GRIN2B (glutamate ionotropic receptor NMDA type subunit 2B): involved in, NAS PMID:15003177; ISS
- GRIN2C (glutamate ionotropic receptor NMDA type subunit 2C): involved in, NAS PMID:36309015
- GRIN2D (glutamate ionotropic receptor NMDA type subunit 2D): involved in, NAS PMID:15003177; IEA
- IQSEC2 (IQ motif and Sec7 domain ArfGEF 2): involved in, IEA
- NLGN1 (neuroligin 1): involved in, NAS PMID:16846852; ISS
- NLGN2 (neuroligin 2): involved in, ISS; IEA
- NLGN3 (neuroligin 3): involved in, ISS (occurs in pyramidal neuron; occurs in hippocampal neuron)
- NRXN1 (neurexin 1): involved in, NAS PMID:16846852; ISS; ISS PMID:19822762
- NTRK1 (neurotrophic receptor tyrosine kinase 1): involved in, IEA
- RELN (reelin): involved in, ISS; IEA
- SHANK3 (SH3 and multiple ankyrin repeat domains 3): involved in, ISS (occurs in hippocampal neuron) PMID:21795692

Genes annotated directly: involved in, IBA (7):
CACNG8 CACNG2 CACNG7 CACNG3 NPS CACNG5 CACNG4

Genes annotated directly: involved in, ISS (5):
TSHZ3, DRD1, PTK2B, CCL2, GRIN2A

Complexes and other annotated entities (5):
- NMDA receptor complex, GluN1-GluN2A-GluN2B: involved in, ISS
- NMDA receptor complex, GluN1-GluN2C: involved in, NAS PMID:36309015
- NMDA receptor complex, GluN1-GluN2D: involved in, NAS PMID:15003177
- NMDA receptor complex, GluN1-GluN2B: involved in, NAS PMID:15003177
- NLGN1(+SSA+SSB) - NRXN1-beta(-SS4) complex: involved in, NAS PMID:16846852

Further genes annotated to more specific terms (4):
- STXBP1 (syntaxin binding protein 1)
- RAB3GAP1 (RAB3 GTPase activating protein catalytic subunit 1)
- DTNBP1 (dystrobrevin binding protein 1)
- KMO (kynurenine 3-monooxygenase)

GO term: positive regulation of synaptic transmission, glutamatergic
Any process that activates, maintains or increases the frequency, rate or extent of glutamatergic synaptic transmission, the process of communication from a neuron to another neuron across a synapse using the neurotransmitter glutamate.
Identifier: GO:0051968
Synonyms: up regulation of synaptic transmission, glutamatergic; up-regulation of synaptic transmission, glutamatergic; upregulation of synaptic transmission, glutamatergic
Parent terms: is a positive regulation of synaptic transmission; is a regulation of synaptic transmission, glutamatergic
Regulates: positively regulates synaptic transmission, glutamatergic
Child terms with annotated genes: positive regulation of glutamate secretion, neurotransmission (4)
